microRNA set: mammary gland epithelial cell proliferation (GO:0033598)
Species: Rattus norvegicus
Database: miEAA, GO Annotations indirect mature

microRNAs (5):
rno-miR-16-5p rno-miR-26b-5p rno-miR-290 rno-miR-322-5p rno-miR-34a-5p
